VLDLR
Homo sapiens, Harmonizome dataset Pathway Commons Protein-Protein Interactions

very low density lipoprotein receptor. The low density lipoprotein receptor (LDLR) gene family consists of cell surface proteins involved in receptor-mediated endocytosis of specific ligands. This gene encodes a lipoprotein receptor that is a member of the LDLR family and plays important roles in VLDL-triglyceride metabolism and the reelin signaling pathway. Mutations in this gene cause VLDLR-associated cerebellar hypoplasia. Alternative splicing generates multiple transcript variants encoding distinct isoforms for this gene. [provided by RefSeq, Aug 2009] (NCBI Entrez Gene Database, 7436)

Link: http://www.ncbi.nlm.nih.gov/gene/7436
Set type: interacting protein
Association: protein-protein associations from low-throughput or high-throughput protein-protein interaction data
Measurement: association by data aggregation

Genes (22):
AKT1 SNX17 CLU LPL LRPAP1 DAB1 PLAUR SERPINE1 PLAU NCK1 MAP1B ITGA3 APOE RAPGEF1 RELN MYLIP CRKL UBC NCK2 ITGB1 CD36 PAFAH1B1
